# abnormal granulocyte physiology

Organism: Mus musculus
Source: Mouse Genome Informatics, Mammalian Phenotype annotations of single-gene genotypes

any functional anomaly of neutrophils, eosinophils, or basophils

Genes whose perturbation gives this phenotype (13):
- Ltb4r1 (leukotriene B4 receptor 1): Ltb4r1<tm1Tksh>/Ltb4r1<tm1Tksh> PMID:16177061
- Fut7 (fucosyltransferase 7): Fut7<tm1Jbl>/Fut7<tm1Jbl> PMID:8752218
- Fcmr (Fc fragment of IgM receptor): Fcmr<tm1.2Khl>/Fcmr<tm1.2Khl> PMID:23359703; Fcmr<tm1Mak>/Fcmr<tm1Mak> PMID:23359703
- Mir223 (microRNA 223): Mir223<tm1Fcam>/Mir223<tm1Fcam> PMID:18278031
- Il12b (interleukin 12b): Il12b<tm1Jm>/Il12b<tm1Jm> PMID:16688182
- Otud7b (OTU domain containing 7B): Otud7b<tm1(NCOM)Cmhd>/Otud7b<tm1(NCOM)Cmhd> PMID:23564640
- Sell (selectin, lymphocyte): Sell<tm1.1Rpmc>/Sell<tm1.1Rpmc> PMID:28497779
- Dok2 (docking protein 2): Dok2<tm1Ppp>/Dok2<tm1Ppp> PMID:15611295
- Stat6 (signal transducer and activator of transcription 6): Stat6<tm1Gru>/Stat6<tm1Gru> PMID:12960353
- Smpd1 (sphingomyelin phosphodiesterase 1, acid lysosomal): Smpd1<tm1Esc>/Smpd1<tm1Esc> PMID:12594290
- Ffar2 (free fatty acid receptor 2): Ffar2<tm1Dgen>/Ffar2<tm1Dgen> PMID:19865172
- Rigi (RNA sensor RIG-I): Rigi<tm1Zgwg>/Rigi<tm1Zgwg> PMID:18650396
- Il23a (interleukin 23, alpha subunit p19): Il23a<tm1Dnax>/Il23a<tm1Dnax> PMID:16688182

Further genes annotated to more specific terms (234):
Tmem268 Tcrg Sftpd Dusp2 Csf3 Gbp5 Fcgr3 Ncf1 Nckap1l Tnf Ltb4r2 Bcl2a1a Retnla Myo1f Cd47 Gsn Gab2 Rgs13 Hrh4 Nlrp12 Pde4d Rac2 Igh-7 Il5 Pik3r6
Hvcn1 Tlr4 Mir142 Rgsc1354 Pim1 Siglece Cxcr2 Il6 C3ar1 Pik3r5 Sele Mpp1 Lbp Dusp1 Fgg Mrgprb2 Nf1 Adora3 Fastk Lcp1 Clnk C3 S100a4 Cmklr1 Padi2
Lgals3 Il36g Inpp5d Nos1 Kmt2e Milr1 Cxcl5 Csf2rb Pip5k1b Mmp25 Ncf4 Smad3 Coro1a Il4 Icam1 Cd82 Fcer2a Ndst2 Cd300lf Relb Cd300a Rhoh Tax1bp1 Il1r1 G6pc3
Ms4a2 Icam2 Enpp3 Itgb2 Rock1 Srr Fyn Alox5 Bcr Il1rl1 Rap1a Padi4 Entpd1 Capg Pik3cg Il21r Hck Ccr6 Clec12a Git2 Pak1 Btk Ccr1 Trpm2 Chi3l1
P2rx7 Ptn Gnai2 St6gal1 Csf3r Syk Fam3d Cst7 Lat2 Il17ra Pde4b Selplg B4galt1 Pld2 Rasgrp4 Fcgr2b Cd69 Cebpe Myd88 Ccl11 Spred1 Rasgrp2 Mdk Prss57 Slamf6
Cdh5 Selenok Il2rg Tacr1 Prkcd Ormdl3 Tpsb2 Cyba Jdp2 Cttn Stxbp2 Ctsc Ticam1 Nfatc2 Nos3 Orai1 Clcn3 1700016L21Rik Fpr1 Mcpt4 Stx11 Arhgap25 Rgsc844 Ccr3 Il13
Morrbid Mmp24 Rab44 Lsp1 Was Cma1 Pglyrp1 Traf3ip2 S100a9 Prex1 Ms4a4a Stk24 Trib3 Itgal Kdm6b Clec7a Serpinb1a Mcoln2 Arhgap15 C5ar1 Pla2g3 Ccl2 St3gal6 Pilra Cd14
Abcc1 Cd177 Cd44 Gja1 Flot1 Sac3d1 Ly96 Nlrx1 Ptgds Fpr2 P2rx4 Plau Fcer1a Plaur Npr1 Rab27a Plac8 Lcn2 Ptgdr2 Siglecf Il18 Asxl1 Rgsc1045 Prtn3 Hpse
Hspb1 Cav1 Kit Alox5ap Pram1 Ptprc Col17a1 Clec4n Cblb Pla2g10 Edil3 Stim1 Mitf Wdr1 Ptgdr Elane Nfe2l2 Mmp28 Selp Orai2 Mpo Mmp9 Vamp8 Stx3 Itgam
Lilrb4a Arhgef1 Cybb Dock2 Sstr4 Slc37a4 Pla2g4a Fcer1g Nod2

Identifier: MP:0002462
Synonyms: granulocyte dysfunction
Parent terms: is a abnormal leukocyte physiology
Child terms with annotated genes: abnormal mast cell physiology (66); abnormal neutrophil physiology (161); abnormal basophil physiology (2); abnormal eosinophil physiology (32); impaired granulocyte bactericidal activity (9)
